GO term: regulation of translation at postsynapse, modulating synaptic transmission
Species: Homo sapiens
Database: Gene Ontology annotations
Description: Any process that modulates synaptic transmission by regulating translation occurring at the postsynapse.
Identifier: GO:0099578
Parent terms: is a postsynaptic modulation of chemical synaptic transmission; is a regulation of translation at synapse, modulating synaptic transmission; is a regulation of translation at postsynapse
Aspect: biological process
Evidence codes: IEA electronic annotation

Genes annotated directly (3):
- EIF4A3 (eukaryotic translation initiation factor 4A3): involved in, IEA
- CYFIP1 (cytoplasmic FMR1 interacting protein 1): involved in, IEA
- EIF4E (eukaryotic translation initiation factor 4E): involved in, IEA
